SLC30A9 (solute carrier family 30 member 9)
Homo sapiens, TransmiR v3, ChIP-seq

Level 1: binding at a predicted promoter (4):
- hsa-mir-4793
- hsa-mir-422a
- hsa-mir-12136
- hsa-mir-7-3

Level 2: binding at a promoter supported by high-throughput data (1):
hsa-mir-4485
